CTD Gene-Chemical Interactions
Organism: Homo sapiens
Source: Harmonizome
Chemical-gene interactions curated from literature

CYP19A1, MKI67, PGR (Aromatase Inhibitors; An EC 1.14.14.* (oxidoreductase acting on paired donors, incorporating of 1 atom of oxygen, with reduced flavin or flavoprotein as one donor) inhibitor which interferes with the action of aromatase (EC 1.14.14.14) and so reduces production of estrogenic steroid hormones. (Chemical Entities of Biological Interest Ontology, CHEBI_50790))
ADRA1A, MAPK1, MAPK3, NPPA (cirazoline)
APP, BCL2, CASP3 (oblimersen)
AR, CYP2B6, CYP3A4, NR1H4, NR3C1 (butachlor; An anilide that has formula C17H26ClNO2. (Chemical Entities of Biological Interest Ontology, CHEBI_3230))
SCN4A (3-cresol)
CLU, SCT, SNCA, TAC1 (omega-Conotoxin GVIA)
EDN1 (CGP 48369)
CFTR (Bromine; A monoatomic bromine that has formula Br. (Chemical Entities of Biological Interest Ontology, CHEBI_33117))
ESR2 (ERB 041)
AR (corticosterone acetate)
CYP51A1, NR1I2 (penconazole; A racemate comprising equal amounts of (R)- and (S)-penconazole. A fungicide used to control powdery mildew, scab and other pathogenic Ascomycetes, Basidiomycetes and Deuteromycetes. (Chemical Entities of Biological Interest Ontology, CHEBI_81970))
NFKBIA, NOS2, PTGS2, RELA (asarone; A phenylpropanoid that is benzene substituted by methoxy groups at positions 1, 2 and 4 and a propen-1-yl group at position 5. It has been isolated from Acorus. (Chemical Entities of Biological Interest Ontology, CHEBI_78308))
KCNA3, KCNH2 (domiphen)
CYP1A1 (olivetol; A member of the class of resorcinols that is resorcinol in which the hydrogen at position 5 is replaced by a pentyl group. (Chemical Entities of Biological Interest Ontology, CHEBI_66960))
ACAT1, BCL2, CAT, CYP7A1, GSTP1, HMGCR (Soybean Oil)
LDLR (Emulsions)
KCNH2 (beta-Cyclodextrins)
AR, CYP2E1, FSHB, H2AX, LHB, NR1I2 (procymidone; An azabicycloalkane that is 1,5-dimethyl-3-azabicyclo[3.1.0]hexane-2,4-dione in which the amino hydrogen is replaced by a 3,5-dichlorophenyl group. A fungicide widely used in horticulture as a seed dressing, pre-harvest spray or post-harvest dip for the control of various diseases. (Chemical Entities of Biological Interest Ontology, CHEBI_8450))
CASP3, CASP9 (BMS 310705)
ABAT (ethanolamine O-sulfate)
CYP27A1 (Elements, Radioactive)
IFNG, IL1B, NOS2, TNF (ranitidine bismuth citrate; Complex of ranitidine, trivalent bismuth, and citrate. CAS#128345-62-0. (Chemical Entities of Biological Interest Ontology, CHEBI_77596))
F2, IL18, IL1B, IL6, TNF (cortisol succinate)
CCL2, LTB4R, PTGR1 (CP 105696)
CYP2C8, CYP2D6, SLC9A1 (Muscarinic Agonists)
CA2, CA3, CYP2C9 (Dichlorphenamide)
HRH3 (pyrrolidine; A cyclic amine whose five-membered ring contains four carbon atoms and one nitrogen atom; the parent compound of the pyrrolidine family. (Chemical Entities of Biological Interest Ontology, CHEBI_33135))
CCL4, HIF1A, VEGFA (cobalt sulfate)
ADRB1, ADRB2, ADRB3, BCL2L1 (CGP 20712A)
SLC16A1, SLC7A11 (aluminum citrate)
